# miRNA processing

Organism: Macaca mulatta
Source: Gene Ontology annotations
Aspect: biological process
Evidence codes: IBA biological aspect of ancestor; IEA electronic annotation

A process leading to the generation of a functional miRNA. Includes the cleavage of stem-loop RNA precursors into microRNAs (miRNAs). miRNAs are a class of small RNAs that primarily silence genes by blocking the translation of mRNA transcripts into protein, or by increasing the degradation of non-protein-coding RNA transcripts.

Genes annotated directly (6):
- LOC114669849: involved in, IBA
- PUM1 (pumilio RNA binding family member 1): involved in, IBA; IEA
- PUM2 (pumilio RNA binding family member 2): involved in, IEA; IBA
- SPOUT1 (SPOUT domain containing methyltransferase 1): involved in, IBA
- ZC3H7A (zinc finger CCCH-type containing 7A): involved in, IEA; IBA
- ZC3H7B (zinc finger CCCH-type containing 7B): involved in, IBA; IEA

Genes annotated directly: involved in, IEA (9):
DICER1, DROSHA, TARBP2, AGO4, AGO2, SNIP1, TRIM71, AGO3, AGO1

Further genes annotated to more specific terms (10):
TUT4, HNRNPA2B1, METTL3, PUS10, SRSF3, LIN28B, DDX5, TUT7, SRRT, DGCR8

Identifier: GO:0035196
Synonyms: gene silencing by miRNA, production of miRNAs; microRNA biogenesis; microRNA processing; microRNA-mediated gene silencing, production of microRNAs; miRNA maturation; miRNA-mediated gene silencing, production of miRNAs
Parent terms: is a regulatory ncRNA processing
Child terms with annotated genes: primary miRNA processing (8); pre-miRNA processing (10)
